# Human rhinovirus A39 full_polyprotein 1..2157

Organism: Homo sapiens
Source: Enrichr library Virus-Host PPI P-HIPSTer 2020
Set type: human proteins that interact, or are predicted to interact, with a virus or viral protein
Resource: http://phipster.org/

Genes (69):
SVEP1 STAT3 C4BPB EVL ARHGEF4 SFN SQSTM1 CD46 FASLG VSTM2B CD8A CFHR2 CDK2 TP53 NMT1 LILRB1 STAT1 SUMO2 ICAM1 EZR FBLN7 EGFR PKM FN1 HSPA5
PFAS VCAM1 YWHAQ GSK3B NPM1 YWHAG ESR1 CUL1 VARS1 TRIB3 CSNK2A1 BRCA1 YWHAE PAICS LILRB2 ATM YWHAZ ELAVL1 TAP2 TRIM28 SELE SRC CFHR3 SRPX APP
CSMD3 ITGA4 YWHAH YWHAB BAG3 CFHR1 EP300 TERF1 CFHR5 ATP1B1 SRPK2 TERF2 TK1 VCP CD55 CFHR4 GRB2 CSMD1 ICAM4
